Organism: Mus musculus
Source: Gene Ontology annotations (part 1 of 2)
Aspect: molecular function
Evidence codes: IBA biological aspect of ancestor; IDA direct assay; IEA electronic annotation; IMP mutant phenotype; ISA sequence alignment; ISO sequence orthology; ISS sequence or structural similarity; TAS traceable author statement

Genes annotated directly (1045):
- Gucy2d: enables, IMP PMID:17724338
- Or10a2: enables, IEA; IBA; ISA PMID:14611657
- Or10a3: enables, IEA; IBA; ISA PMID:14611657
- Or10a3b: enables, IEA; IBA; ISA PMID:14611657
- Or10a3m: enables, IEA; IBA; ISA PMID:14611657
- Or10a3n: enables, IEA; IBA; ISA PMID:14611657
- Or10a4: enables, IEA; IBA; ISA PMID:14611657
- Or10a48: enables, IEA; IBA; ISA PMID:14611657
- Or10a49: enables, IEA; IBA; ISA PMID:14611657
- Or10a5: enables, IEA; ISA PMID:14611657
- Or10aa1: enables, IEA; IBA; ISA PMID:14611657
- Or10aa3: enables, IEA; IBA; ISA PMID:14611657
- Or10ab4: enables, IEA; IBA; ISA PMID:14611657
- Or10ab5: enables, IEA; IBA; ISA PMID:14611657
- Or10ad1: enables, IEA; IBA; ISA PMID:14611657
- Or10ad1b: enables, IEA; IBA; ISA PMID:14611657
- Or10ag2: enables, IEA; IBA; ISA PMID:14611657
- Or10ag52: enables, IEA; IBA; ISA PMID:14611657
- Or10ag53: enables, IEA; IBA; ISA PMID:14611657
- Or10ag56: enables, IEA; IBA; ISA PMID:14611657
- Or10ag57: enables, IEA; IBA; ISA PMID:14611657
- Or10ag59: enables, IEA; IBA; ISA PMID:14611657
- Or10ag60: enables, IEA; IBA; ISA PMID:14611657
- Or10ak12: enables, IEA
- Or10al2: enables, IEA; IBA; ISA PMID:14611657
- Or10al3: enables, IEA; IBA; ISA PMID:14611657
- Or10al4: enables, IEA; IBA; ISA PMID:14611657
- Or10al5: enables, IEA; ISA PMID:14611657
- Or10al6: enables, IEA; IBA; ISA PMID:14611657
- Or10al7: enables, IEA; IBA; ISA PMID:14611657
- Or10am5: enables, IEA; IBA; ISA PMID:14611657
- Or10b1: enables, IEA; IBA; ISA PMID:14611657
- Or10c1: enables, IEA; IBA; ISO PMID:14611657
- Or10d1: enables, IEA; IBA; ISA PMID:14611657
- Or10d1b: enables, IEA; IBA; ISA PMID:14611657
- Or10d1c: enables, IEA; IBA; ISA PMID:14611657
- Or10d3: enables, IDA PMID:25411495; IEA; IBA; ISA PMID:14611657
- Or10d4: enables, IEA; IBA; ISA PMID:14611657
- Or10d4b: enables, IDA PMID:25411495; IEA; IBA; ISA PMID:14611657
- Or10d4c: enables, IDA PMID:25411495; IEA; IBA; ISA PMID:14611657
- Or10d5: enables, IEA; IBA; ISA PMID:14611657
- Or10d5j: enables, IEA; IBA; ISA PMID:14611657
- Or10g1: enables, IEA; IBA; ISA PMID:14611657
- Or10g1b: enables, IEA; IBA; ISA PMID:14611657
- Or10g3: enables, IEA; IBA; ISA PMID:14611657
- Or10g3b: enables, IEA; IBA; ISA PMID:14611657
- Or10g6: enables, IEA; IBA; ISA PMID:14611657
- Or10g7: enables, IEA; IBA; ISA PMID:14611657
- Or10g9: enables, IEA; IBA; ISA PMID:14611657
- Or10g9b: enables, IEA; IBA; ISA PMID:14611657
- Or10h1: enables, IEA; IBA; ISO PMID:14611657
- Or10h1b: enables, IEA; ISO PMID:14611657
- Or10h28: enables, IEA; IBA; ISO PMID:14611657
- Or10j27: enables, IEA; IBA; ISA PMID:14611657
- Or10j3: enables, IEA; IBA; ISA PMID:14611657
- Or10j3b: enables, IEA; IBA; ISA PMID:14611657
- Or10j5: enables, IDA PMID:10097159; IDA PMID:28842679; IEA; IBA; 2 more
- Or10j7: enables, IEA; IBA; ISA PMID:14611657
- Or10k2: enables, IEA; IBA; ISA PMID:14611657
- Or10n1: enables, IEA; IBA; ISA PMID:14611657
- Or10p1: enables, IEA; IBA; ISA PMID:14611657
- Or10p21: enables, IEA; IBA; ISA PMID:14611657
- Or10p22: enables, IEA; IBA; ISA PMID:14611657
- Or10q1: enables, IEA; IBA; ISA PMID:14611657
- Or10q12: enables, IEA; IBA; ISA PMID:14611657
- Or10q1b: enables, IEA; IBA; ISA PMID:14611657
- Or10q3: enables, IEA; IBA; ISA PMID:14611657
- Or10s1: enables, IEA; IBA; ISA PMID:14611657
- Or10u3: enables, IEA; IBA; ISA PMID:14611657
- Or10u4: enables, IEA; IBA; ISA PMID:14611657
- Or10v1: enables, IEA; IBA; ISA PMID:14611657
- Or10v5: enables, IEA; IBA; ISA PMID:14611657
- Or10v9: enables, IEA; IBA; ISA PMID:14611657
- Or10w1: enables, IEA; IBA; ISA PMID:14611657
- Or10x1: enables, IEA; ISA PMID:14611657
- Or10x4: enables, IEA; ISA PMID:14611657
- Or10z1: enables, IEA; IBA; ISA PMID:14611657
- Or11a4: enables, IEA; ISO PMID:14611657
- Or11g1: enables, IEA; ISA PMID:14611657
- Or11g2: enables, IEA; ISA PMID:14611657
- Or11g24: enables, IEA; ISA PMID:14611657
- Or11g25: enables, IEA; ISA PMID:14611657
- Or11g26: enables, IEA; ISA PMID:14611657
- Or11g27: enables, IEA; ISA PMID:14611657
- Or11g7: enables, IEA; ISA PMID:14611657
- Or11h23: enables, IEA; ISA PMID:14611657
- Or11h4: enables, IEA; ISA PMID:14611657
- Or11h4b: enables, IEA; ISA PMID:14611657
- Or11h6: enables, IEA; ISA PMID:14611657
- Or11h7: enables, IEA; ISA PMID:14611657
- Or11i1: enables, IEA; IBA; ISA PMID:14611657
- Or11j4: enables, IEA; ISA PMID:14611657
- Or11l3: enables, IEA; IBA; ISA PMID:14611657
- Or11m3: enables, IEA; IBA; ISA PMID:14611657
- Or11n2: enables, IEA; IBA; ISA PMID:14611657
- Or11q2: enables, IEA; IBA; ISA PMID:14611657
- Or12d12: enables, IEA; IBA; ISO PMID:14611657
- Or12d13: enables, IEA; IBA; ISA PMID:14611657
- Or12d17: enables, IEA; IBA; ISA PMID:14611657
- Or12d2: enables, IEA; ISO PMID:14611657
- Or12e1: enables, IEA; IBA; ISA PMID:14611657
- Or12e10: enables, IEA; IBA; ISA PMID:14611657
- Or12e13: enables, IEA; IBA; ISA PMID:14611657
- Or12e7: enables, IEA; IBA; ISA PMID:14611657
- Or12e8: enables, IEA; IBA; ISA PMID:14611657
- Or12e9: enables, IEA; IBA; ISA PMID:14611657
- Or12j2: enables, IEA; IBA; ISA PMID:14611657
- Or12j3: enables, IEA; IBA; ISA PMID:14611657
- Or12j4: enables, IEA; IBA; ISA PMID:14611657
- Or12j5: enables, IEA; IBA; ISA PMID:14611657
- Or12k5: enables, IEA; IBA; ISA PMID:14611657
- Or12k7: enables, IEA; IBA; ISA PMID:14611657
- Or12k8: enables, IEA; IBA; ISA PMID:14611657
- Or13a1: enables, IEA; IBA; ISA PMID:14611657
- Or13a17: enables, IEA; IBA; ISA PMID:14611657
- Or13a18: enables, IEA; IBA; ISA PMID:14611657
- Or13a19: enables, IEA; IBA; ISA PMID:14611657
- Or13a20: enables, IEA; IBA; ISA PMID:14611657
- Or13a21: enables, IEA; IBA; ISA PMID:14611657
- Or13a22: enables, IEA; IBA; ISA PMID:14611657
- Or13a24: enables, IEA; IBA; ISA PMID:14611657
- Or13a25: enables, IEA; IBA; ISA PMID:14611657
- Or13a26: enables, IEA; IBA; ISA PMID:14611657
- Or13a27: enables, IEA; IBA; ISA PMID:14611657
- Or13a28: enables, IEA; IBA; ISA PMID:14611657
- Or13c25: enables, IEA; IBA; ISA PMID:14611657
- Or13c3: enables, IEA; IBA; ISA PMID:14611657
- Or13c7: enables, TAS PMID:10452948; IEA; IBA; ISA PMID:14611657
- Or13c7b: enables, IEA; IBA; ISA PMID:14611657
- Or13c7c: enables, TAS PMID:10452948; IEA; IBA; ISA PMID:14611657
- Or13c7d: enables, TAS PMID:10452948; IEA; IBA; ISA PMID:14611657
- Or13d1: enables, IEA; IBA; ISA PMID:14611657
- Or13e8: enables, TAS PMID:10452948; IEA; ISA PMID:14611657
- Or13f5: enables, IEA; IBA; ISA PMID:14611657
- Or13g1: enables, IEA; IBA; ISA PMID:14611657
- Or13j1: enables, TAS PMID:10452948; IEA; IBA; ISA PMID:14611657
- Or13l2: enables, IEA; IBA; ISA PMID:14611657
- Or13n4: enables, IEA; IBA; ISA PMID:14611657
- Or13p8: enables, IEA
- Or14a256: enables, IEA; IBA; ISA PMID:14611657
- Or14a257: enables, IEA; IBA; ISA PMID:14611657
- Or14a258: enables, IEA; IBA; ISA PMID:14611657
- Or14a259: enables, IEA; IBA; ISA PMID:14611657
- Or14a260: enables, IEA; IBA; ISA PMID:14611657
- Or14c39: enables, IEA; IBA; ISA PMID:14611657
- Or14c40: enables, IEA; IBA; ISA PMID:14611657
- Or14c41: enables, IEA; IBA; ISA PMID:14611657
- Or14c43: enables, IEA; IBA; ISA PMID:14611657
- Or14c44: enables, IEA; IBA; ISA PMID:14611657
- Or14c45: enables, IEA; IBA; ISA PMID:14611657
- Or14c46: enables, IEA; ISA PMID:14611657
- Or14j1: enables, IEA; ISO PMID:14611657
- Or14j10: enables, IEA; IBA; ISA PMID:14611657
- Or14j2: enables, IEA; IBA; ISA PMID:14611657
- Or14j3: enables, IEA; IBA; ISA PMID:14611657
- Or14j4: enables, IEA; IBA; ISA PMID:14611657
- Or14j5: enables, IEA; IBA; ISA PMID:14611657
- Or14j6: enables, IEA; IBA; ISA PMID:14611657
- Or14j7: enables, IEA; IBA; ISA PMID:14611657
- Or14j8: enables, IEA; IBA; ISA PMID:14611657
- Or14j9: enables, IEA; ISA PMID:14611657
- Or1a1: enables, IEA; IBA; ISO PMID:14611657
- Or1a1b: enables, IEA; IBA; ISO PMID:14611657
- Or1aa2: enables, IEA; IBA; ISA PMID:14611657
- Or1ab2: enables, IEA; IBA; ISA PMID:14611657
- Or1ad1: enables, IEA; IBA; ISA PMID:14611657
- Or1ad6: enables, IEA; IBA; ISA PMID:14611657
- Or1ad8: enables, IEA; IBA; ISA PMID:14611657
- Or1af1: enables, IEA; IBA; ISA PMID:14611657
- Or1ak2: enables, IEA; IBA; ISA PMID:14611657
- Or1b1: enables, IEA; IBA; ISA PMID:14611657
- Or1d2: enables, IEA; ISO; ISA PMID:14611657
- Or1e1: enables, IEA; IBA; ISA PMID:14611657
- Or1e16: enables, IEA; IBA; ISA PMID:14611657
- Or1e17: enables, IEA; IBA; ISA PMID:14611657
- Or1e19: enables, IEA; IBA; ISA PMID:14611657
- Or1e1c: enables, IEA; ISA PMID:14611657
- Or1e1f: enables, IEA; IBA; ISA PMID:14611657
- Or1e21: enables, IEA; IBA; ISA PMID:14611657
- Or1e22: enables, IEA; IBA; ISA PMID:14611657
- Or1e23: enables, IEA; IBA; ISA PMID:14611657
- Or1e25: enables, IEA; IBA; ISA PMID:14611657
- Or1e26: enables, IEA; IBA; ISA PMID:14611657
- Or1e29: enables, IEA; IBA; ISA PMID:14611657
- Or1e30: enables, IEA; IBA; ISA PMID:14611657
- Or1e32: enables, IEA; IBA; ISA PMID:14611657
- Or1e33: enables, IEA; IBA; ISA PMID:14611657
- Or1e34: enables, IEA; IBA; ISA PMID:14611657
- Or1e35: enables, IEA; IBA; ISA PMID:14611657
- Or1f12: enables, IEA; IBA; ISA PMID:14611657
- Or1f19: enables, IEA; IBA; ISA PMID:14611657
- Or1i2: enables, IEA; IBA; ISA PMID:14611657
- Or1j1: enables, IEA; IBA; ISA PMID:14611657
- Or1j10: enables, IEA; IBA; ISA PMID:14611657
- Or1j11: enables, IEA; IBA; ISA PMID:14611657
- Or1j12: enables, IEA; IBA; ISA PMID:14611657
- Or1j13: enables, IEA; IBA; ISA PMID:14611657
- Or1j14: enables, IEA; IBA; ISA PMID:14611657
- Or1j15: enables, IEA; IBA; ISA PMID:14611657
- Or1j16: enables, IEA; IBA; ISA PMID:14611657
- Or1j17: enables, IEA; IBA; ISA PMID:14611657
- Or1j18: enables, IEA; IBA; ISA PMID:14611657
- Or1j19: enables, IEA; IBA; ISA PMID:14611657
- Or1j20: enables, IEA; IBA; ISA PMID:14611657
- Or1j21: enables, IDA (has input carvone) PMID:9875846; IEA; IBA; ISA PMID:14611657
- Or1j4: enables, IEA; IBA; ISA PMID:14611657
- Or1l4: enables, IEA; IBA; ISA PMID:14611657
- Or1l8: enables, IEA; IBA; ISA PMID:14611657
- Or1m1: enables, IEA; IBA; ISA PMID:14611657
- Or1n1: enables, IEA; IBA; ISA PMID:14611657
- Or1n1b: enables, IEA; IBA; ISO PMID:14611657
- Or1n2: enables, IEA; IBA; ISA PMID:14611657
- Or1o1: enables, IEA; IBA; ISA PMID:14611657
- Or1o11: enables, IEA; IBA; ISA PMID:14611657
- Or1o2: enables, IEA; IBA; ISA PMID:14611657
- Or1o3: enables, IEA; IBA; ISA PMID:14611657
- Or1o4: enables, IEA; IBA; ISA PMID:14611657
- Or1p1: enables, IEA; IBA; ISA PMID:14611657
- Or1q1: enables, IEA; IBA; ISA PMID:14611657
- Or1r1: enables, IEA; IBA; ISA PMID:14611657
- Or1s2: enables, IEA; ISA PMID:14611657
- Or1x2: enables, IEA; IBA; ISA PMID:14611657
- Or2a12: enables, IEA; IBA; ISA PMID:14611657
- Or2a20: enables, IEA; IBA; ISA PMID:14611657
- Or2a25: enables, IEA; IBA; ISA PMID:14611657
- Or2a5: enables, IEA; IBA; ISA PMID:14611657
- Or2a51: enables, IEA; IBA; ISA PMID:14611657
- Or2a52: enables, IEA; IBA; ISA PMID:14611657
- Or2a54: enables, IEA; IBA; ISA PMID:14611657
- Or2a56: enables, IEA; IBA; ISA PMID:14611657
- Or2a57: enables, IEA; IBA; ISA PMID:14611657
- Or2a7: enables, IEA; IBA; ISO PMID:14611657
- Or2aa1: enables, IEA; IBA; ISA PMID:14611657
- Or2ab1: enables, IEA; IBA; ISA PMID:14611657
- Or2ad1: enables, IEA; IBA; ISA PMID:14611657
- Or2ag1: enables, IEA; IBA; ISA PMID:14611657
- Or2ag12: enables, IEA; IBA; ISA PMID:14611657
- Or2ag13: enables, IEA; IBA; ISA PMID:14611657
- Or2ag15: enables, IEA; IBA; ISA PMID:14611657
- Or2ag16: enables, IEA; IBA; ISA PMID:14611657
- Or2ag17: enables, IEA; IBA; ISA PMID:14611657
- Or2ag18: enables, IEA; IBA; ISA PMID:14611657
- Or2ag19: enables, IEA; IBA; ISA PMID:14611657
- Or2ag1b: enables, IEA; IBA; ISA PMID:14611657
- Or2ag2: enables, IEA; IBA; ISA PMID:14611657
- Or2ag20: enables, IEA; IBA; ISA PMID:14611657
- Or2ag2b: enables, IEA; ISA PMID:14611657
- Or2ah1: enables, IEA; IBA; ISA PMID:14611657
- Or2aj4: enables, IEA; IBA; ISA PMID:14611657
- Or2aj5: enables, IEA; IBA; ISA PMID:14611657
- Or2aj6: enables, IEA; IBA; ISA PMID:14611657
- Or2ak4: enables, IEA; IBA; ISA PMID:14611657
- Or2ak5: enables, IEA; IBA; ISA PMID:14611657
- Or2ak6: enables, IEA; IBA; ISA PMID:14611657
- Or2ak7: enables, IEA; IBA; ISA PMID:14611657
- Or2at1: enables, IEA; IBA; ISA PMID:14611657
- Or2at4: enables, IEA; IBA; ISO; ISA PMID:14611657
- Or2av9: enables, IEA; IBA; ISA PMID:14611657
- Or2b11: enables, IEA; IBA; ISA PMID:14611657
- Or2b2: enables, IEA; IBA; ISO PMID:14611657
- Or2b28: enables, IEA; IBA; ISA PMID:14611657
- Or2b2b: enables, IEA; IBA; ISO PMID:14611657
- Or2b4: enables, IEA; IBA; ISA PMID:14611657
- Or2b6: enables, IEA; IBA; ISA PMID:14611657
- Or2b7: enables, IEA; IBA; ISA PMID:14611657
- Or2bd2: enables, IEA; IBA; ISA PMID:14611657
- Or2c1: enables, IDA PMID:25901328; IDA PMID:29659735; IEA; IBA; 1 more
- Or2d2: enables, IEA; IBA; ISA PMID:14611657
- Or2d36: enables, IEA; IBA; ISA PMID:14611657
- Or2d4: enables, IEA; IBA; ISA PMID:14611657
- Or2f1: enables, IEA; IBA; ISO PMID:14611657
- Or2f1b: enables, IEA; IBA; ISA PMID:14611657
- Or2f2: enables, IEA; IBA; ISA PMID:14611657
- Or2g1: enables, IEA; IBA; ISA PMID:14611657
- Or2g25: enables, IEA; IBA; ISA PMID:14611657
- Or2g7: enables, IEA; IBA; ISA PMID:14611657
- Or2h15: enables, IEA; IBA; ISA PMID:14611657
- Or2h2: enables, IEA
- Or2i1: enables, IEA; ISA PMID:14611657
- Or2j3: enables, IEA; IBA; ISA PMID:14611657
- Or2j6: enables, IEA; IBA; ISA PMID:14611657
- Or2k2: enables, IEA; IBA; ISA PMID:14611657
- Or2l13: enables, IEA; IBA; ISA PMID:14611657
- Or2l13b: enables, IEA; IBA; ISA PMID:14611657
- Or2l5: enables, IEA; IBA; ISA PMID:14611657
- Or2m12: enables, IEA; IBA; ISA PMID:14611657
- Or2m13: enables, IEA; ISA PMID:14611657
- Or2n1: enables, IEA; IBA; ISA PMID:14611657
- Or2n1b: enables, IEA; IBA; ISA PMID:14611657
- Or2n1c: enables, IEA; IBA; ISA PMID:14611657
- Or2n1d: enables, IEA; IBA; ISA PMID:14611657
- Or2n1e: enables, IEA; IBA; ISA PMID:14611657
- Or2o1: enables, IEA; IBA; ISA PMID:14611657
- Or2p2: enables, IEA; IBA; ISA PMID:14611657
- Or2q1: enables, IEA; IBA; ISA PMID:14611657
- Or2r11: enables, IEA; IBA; ISA PMID:14611657
- Or2r2: enables, IEA; ISA PMID:14611657
- Or2r3: enables, IEA; IBA; ISA PMID:14611657
- Or2t1: enables, IEA; IBA; ISA PMID:14611657
- Or2t26: enables, IEA; IBA; ISA PMID:14611657
- Or2t29: enables, IEA; ISA PMID:14611657
- Or2t43: enables, IEA; IBA; ISA PMID:14611657
- Or2t44: enables, IEA; IBA; ISA PMID:14611657
- Or2t45: enables, IEA; IBA; ISA PMID:14611657
- Or2t46: enables, IEA; IBA; ISA PMID:14611657
- Or2t47: enables, IEA; IBA; ISA PMID:14611657
- Or2t48: enables, IEA; IBA; ISA PMID:14611657
- Or2t49: enables, IEA; IBA; ISA PMID:14611657
- Or2t6: enables, IEA; IBA; ISA PMID:14611657
- Or2v1: enables, IEA; IBA; ISA PMID:14611657
- Or2v2: enables, IEA; IBA; ISA PMID:14611657
- Or2w2: enables, IEA; IBA; ISA PMID:14611657
- Or2w3: enables, IEA; IBA; ISA PMID:14611657
- Or2w3b: enables, IEA; IBA; ISA PMID:14611657
- Or2w4: enables, IEA; IBA; ISA PMID:14611657
- Or2w6: enables, IEA; IBA; ISA PMID:14611657
- Or2y1: enables, IEA; IBA; ISA PMID:14611657
- Or2y10: enables, IEA; IBA; ISA PMID:14611657
- Or2y11: enables, IEA; IBA; ISA PMID:14611657
- Or2y12: enables, IEA; IBA; ISA PMID:14611657
- Or2y13: enables, IEA; IBA; ISA PMID:14611657
- Or2y14: enables, IEA; IBA; ISA PMID:14611657
- Or2y15: enables, IEA; IBA; ISA PMID:14611657
- Or2y16: enables, IEA; IBA; ISA PMID:14611657
- Or2y17: enables, IEA; IBA; ISA PMID:14611657
- Or2y1b: enables, IEA; IBA; ISA PMID:14611657
- Or2y1c: enables, IEA; IBA; ISA PMID:14611657
- Or2y1d: enables, IEA; IBA; ISA PMID:14611657
- Or2y1e: enables, IEA; IBA; ISA PMID:14611657
- Or2y1f: enables, IEA; IBA; ISA PMID:14611657
- Or2y1g: enables, IEA; ISA PMID:14611657
- Or2y3: enables, IEA; IBA; ISA PMID:14611657
- Or2y6: enables, IEA; IBA; ISA PMID:14611657
- Or2y8: enables, IEA; IBA; ISA PMID:14611657
- Or2z2: enables, IEA; IBA; ISA PMID:14611657
- Or2z8: enables, IEA; IBA; ISA PMID:14611657
- Or2z9: enables, IEA; IBA; ISA PMID:14611657
- Or3a1: enables, IEA; IBA; ISA PMID:14611657
- Or3a10: enables, IEA; IBA; ISA PMID:14611657
- Or3a1b: enables, IEA; IBA; ISA PMID:14611657
- Or3a1c: enables, IEA; IBA; ISO PMID:14611657
- Or3a1d: enables, IEA; IBA; ISA PMID:14611657
- Or3a4: enables, IEA; IBA; ISA PMID:14611657
- Or4a27: enables, IEA; IBA; ISA PMID:14611657
- Or4a66: enables, IEA; IBA; ISA PMID:14611657
- Or4a67: enables, IEA; IBA; ISA PMID:14611657
- Or4b1: enables, IEA; IBA; ISA PMID:14611657
- Or4b12: enables, IEA; IBA; ISA PMID:14611657
- Or4b13: enables, IEA; IBA; ISA PMID:14611657
- Or4b1b: enables, IEA; IBA; ISA PMID:14611657
- Or4b1d: enables, IEA; IBA; ISA PMID:14611657
- Or4c1: enables, IEA; IBA; ISA PMID:14611657
- Or4c10: enables, IEA; IBA; ISA PMID:14611657
- Or4c100: enables, IEA; IBA; ISA PMID:14611657
- Or4c101: enables, IEA; IBA; ISA PMID:14611657
- Or4c102: enables, IEA; IBA; ISA PMID:14611657
- Or4c103: enables, IEA; IBA; ISA PMID:14611657
- Or4c104: enables, IEA; IBA; ISA PMID:14611657
- Or4c105: enables, IEA; IBA; ISA PMID:14611657
- Or4c106: enables, IEA; IBA; ISA PMID:14611657
- Or4c107: enables, IEA; IBA; ISA PMID:14611657
- Or4c108: enables, IEA; IBA; ISA PMID:14611657
- Or4c109: enables, IEA; IBA; ISA PMID:14611657
- Or4c10b: enables, IEA; IBA; ISA PMID:14611657
- Or4c11: enables, IEA; IBA; ISA PMID:14611657
- Or4c110: enables, IEA; IBA; ISA PMID:14611657
- Or4c111: enables, IEA; IBA; ISA PMID:14611657
- Or4c112: enables, IEA; IBA; ISA PMID:14611657
- Or4c113: enables, IEA; IBA; ISA PMID:14611657
- Or4c114: enables, IEA; IBA; ISA PMID:14611657
- Or4c115: enables, IEA; IBA; ISA PMID:14611657
- Or4c116: enables, IEA; IBA; ISA PMID:14611657
- Or4c117: enables, IEA; IBA; ISA PMID:14611657
- Or4c118: enables, IEA; IBA; ISA PMID:14611657
- Or4c11b: enables, IEA; IBA; ISA PMID:14611657
- Or4c11c: enables, IEA; IBA; ISA PMID:14611657
- Or4c12: enables, IEA; IBA; ISA PMID:14611657
- Or4c120: enables, IEA; IBA; ISA PMID:14611657
- Or4c121: enables, IEA; IBA; ISA PMID:14611657
- Or4c122: enables, IEA; IBA; ISA PMID:14611657
- Or4c123: enables, IEA; IBA; ISA PMID:14611657
- Or4c124: enables, IEA; IBA; ISA PMID:14611657
- Or4c125: enables, IEA; IBA; ISA PMID:14611657
- Or4c126: enables, IEA; IBA; ISA PMID:14611657
- Or4c127: enables, IEA; IBA; ISA PMID:14611657
- Or4c12b: enables, IEA; IBA; ISA PMID:14611657
- Or4c15: enables, IEA; IBA; ISA PMID:14611657
- Or4c15b: enables, IEA; IBA; ISA PMID:14611657
- Or4c29: enables, IEA; ISA PMID:14611657
- Or4c3: enables, IEA; IBA; ISA PMID:14611657
- Or4c31: enables, IEA; IBA; ISA PMID:14611657
- Or4c35: enables, IEA; IBA; ISA PMID:14611657
- Or4c3d: enables, IEA; IBA; ISA PMID:14611657
- Or4c52: enables, IEA; IBA; ISA PMID:14611657
- Or4c58: enables, IEA; IBA; ISA PMID:14611657
- Or4d1: enables, IEA; IBA; ISA PMID:14611657
- Or4d10: enables, IEA; IBA; ISA PMID:14611657
- Or4d10b: enables, IEA; IBA; ISA PMID:14611657
- Or4d10c: enables, IEA; IBA; ISA PMID:14611657
- Or4d11: enables, IEA; IBA; ISA PMID:14611657
- Or4d2: enables, IEA; IBA; ISA PMID:14611657
- Or4d2b: enables, IEA; IBA; ISA PMID:14611657
- Or4d5: enables, IEA; IBA; ISA PMID:14611657
- Or4d6: enables, IEA; ISA PMID:14611657
- Or4e1: enables, IEA; IBA; ISA PMID:14611657
- Or4e2: enables, IMP PMID:22328155; IMP PMID:25185561; IDA PMID:25901328; IDA PMID:27019154; 4 more
- Or4e5: enables, IEA; ISA PMID:14611657
- Or4f14: enables, IEA; IBA; ISA PMID:14611657
- Or4f14b: enables, IEA; IBA; ISA PMID:14611657
- Or4f14d: enables, IEA; IBA; ISA PMID:14611657
- Or4f15: enables, IEA; IBA; ISA PMID:14611657
- Or4f47: enables, IEA; IBA; ISA PMID:14611657
- Or4f4b: enables, IEA; IBA; ISA PMID:14611657
- Or4f52: enables, IEA; IBA; ISA PMID:14611657
- Or4f53: enables, IEA; IBA; ISA PMID:14611657
- Or4f54: enables, IEA; IBA; ISA PMID:14611657
- Or4f56: enables, IEA; IBA; ISA PMID:14611657
- Or4f57: enables, IEA; IBA; ISA PMID:14611657
- Or4f58: enables, IEA; IBA; ISA PMID:14611657
- Or4f59: enables, IEA; IBA; ISA PMID:14611657
- Or4f6: enables, IEA; IBA; ISA PMID:14611657
- Or4f60: enables, IEA; IBA; ISA PMID:14611657
- Or4f61: enables, IEA; IBA; ISA PMID:14611657
- Or4f62: enables, IEA; IBA; ISA PMID:14611657
- Or4f7: enables, IEA; IBA; ISO PMID:14611657
- Or4g16: enables, IEA; IBA; ISA PMID:14611657
- Or4g17: enables, IEA; IBA; ISA PMID:14611657
- Or4g7: enables, IEA; IBA; ISA PMID:14611657
- Or4k1: enables, IEA; IBA; ISA PMID:14611657
- Or4k15: enables, IEA; ISA PMID:14611657
- Or4k15b: enables, IEA; ISA PMID:14611657
- Or4k15c: enables, IEA; IBA; ISA PMID:14611657
- Or4k2: enables, IEA; IBA; ISA PMID:14611657
- Or4k35: enables, IEA; IBA; ISA PMID:14611657
- Or4k36: enables, IEA; IBA; ISA PMID:14611657
- Or4k37: enables, IEA; IBA; ISA PMID:14611657
- Or4k38: enables, IEA; IBA; ISA PMID:14611657
- Or4k40: enables, IEA; IBA; ISA PMID:14611657
- Or4k41: enables, IEA; IBA; ISA PMID:14611657
- Or4k42: enables, IEA; IBA; ISA PMID:14611657
- Or4k44: enables, IEA; IBA; ISA PMID:14611657
- Or4k45: enables, IEA; IBA; ISA PMID:14611657
- Or4k47: enables, IEA; IBA; ISA PMID:14611657
- Or4k48: enables, IEA; IBA; ISA PMID:14611657
- Or4k49: enables, IEA; IBA; ISA PMID:14611657
- Or4k5: enables, IEA; IBA; ISA PMID:14611657
- Or4k51: enables, IEA; IBA; ISA PMID:14611657
- Or4k52: enables, IEA; IBA; ISA PMID:14611657
- Or4k6: enables, IEA; IBA; ISA PMID:14611657
- Or4k77: enables, IEA; IBA; ISA PMID:14611657
- Or4l1: enables, IEA; IBA; ISA PMID:14611657
- Or4l15: enables, IEA; IBA; ISA PMID:14611657
- Or4m1: enables, IDA PMID:31230984; IDA PMID:31798959; IDA PMID:32337066; IEA; 3 more
- Or4n4: enables, IEA; IBA; ISA PMID:14611657
- Or4n4b: enables, IEA; ISA PMID:14611657
- Or4n5: enables, IEA; IBA; ISA PMID:14611657
- Or4p18: enables, IEA; IBA; ISA PMID:14611657
- Or4p19: enables, IEA; ISA PMID:14611657
- Or4p20: enables, IEA; IBA; ISA PMID:14611657
- Or4p22: enables, IEA; IBA; ISA PMID:14611657
- Or4p23: enables, IEA; IBA; ISA PMID:14611657
- Or4p7: enables, IEA; IBA; ISA PMID:14611657
- Or4p8: enables, IEA; IBA; ISA PMID:14611657
- Or4q3: enables, IEA; ISA PMID:14611657
- Or4s2b: enables, IEA; IBA; ISA PMID:14611657
- Or4x11: enables, IEA; IBA; ISA PMID:14611657
- Or4x13: enables, IEA; IBA; ISA PMID:14611657
- Or4x6: enables, IEA; IBA; ISA PMID:14611657
- Or4z4: enables, IEA; IBA; ISA PMID:14611657
- Or51a10: enables, IEA; IBA; ISA PMID:14611657
- Or51a24: enables, IEA; IBA; ISA PMID:14611657
- Or51a25: enables, IEA; IBA; ISA PMID:14611657
- Or51a39: enables, IEA; IBA; ISA PMID:14611657
- Or51a43: enables, IEA; IBA; ISA PMID:14611657
- Or51a5: enables, IEA; IBA; ISA PMID:14611657
- Or51a6: enables, IEA; IBA; ISA PMID:14611657
- Or51a7: enables, IEA; IBA; ISA PMID:14611657
- Or51a8: enables, IEA; IBA; ISA PMID:14611657
- Or51aa2: enables, IEA; IBA; ISA PMID:14611657
- Or51aa5: enables, IEA; IBA; ISA PMID:14611657
- Or51ab3: enables, IEA; IBA; ISA PMID:14611657
- Or51ac3: enables, IEA; ISA PMID:14611657
- Or51af1: enables, IEA; IBA; ISA PMID:14611657
- Or51ag1: enables, IEA; IBA; ISA PMID:14611657
- Or51ah3: enables, IEA; IBA; ISA PMID:14611657
- Or51ai2: enables, IEA; IBA; ISA PMID:14611657
- Or51b17: enables, IEA; IBA; ISA PMID:14611657
- Or51b4: enables, IEA; IBA; ISA PMID:14611657
- Or51b6: enables, IEA; IBA; ISA PMID:14611657
- Or51b6b: enables, IEA; IBA; ISA PMID:14611657
- Or51d1: enables, IEA; IBA; ISA PMID:14611657
- Or51e1: enables, IEA; IBA; ISA PMID:14611657
- Or51e2: enables, IEA; ISS; IBA; ISO; 2 more
- Or51f1: enables, IEA; IBA; ISA PMID:14611657
- Or51f1d: enables, IEA; IBA; ISA PMID:14611657
- Or51f1e: enables, IEA; IBA; ISA PMID:14611657
- Or51f2: enables, IEA; IBA; ISA PMID:14611657
- Or51f23: enables, IEA; IBA; ISA PMID:14611657
- Or51f23b: enables, IEA; IBA; ISA PMID:14611657
- Or51f5: enables, IEA; IBA; ISA PMID:14611657
- Or51g1: enables, IEA; IBA; ISA PMID:14611657
- Or51g2: enables, IEA; IBA; ISA PMID:14611657
- Or51h1: enables, IEA; IBA; ISA PMID:14611657
- Or51h5: enables, IEA; IBA; ISA PMID:14611657
- Or51i1: enables, IEA; IBA; ISA PMID:14611657
- Or51i2: enables, IEA; IBA; ISA PMID:14611657
- Or51k1: enables, IEA; IBA; ISA PMID:14611657
- Or51k2: enables, IEA; IBA; ISA PMID:14611657
- Or51l14: enables, IEA; IBA; ISA PMID:14611657
- Or51l4: enables, IEA; IBA; ISA PMID:14611657
- Or51m1: enables, IEA; IBA; ISA PMID:14611657
- Or51q1: enables, IEA; ISA PMID:14611657
- Or51q1c: enables, IEA; IBA; ISA PMID:14611657
- Or51r1: enables, IEA; IBA; ISA PMID:14611657
- Or51s1: enables, IEA; IBA; ISA PMID:14611657
- Or51t4: enables, IEA; IBA; ISA PMID:14611657
- Or51v14: enables, IEA; IBA; ISA PMID:14611657
- Or51v8: enables, IEA; IBA; ISA PMID:14611657
- Or52a20: enables, IEA; IBA; ISA PMID:14611657
- Or52a24: enables, IEA; IBA; ISA PMID:14611657
- Or52a33: enables, IEA; IBA; ISA PMID:14611657
- Or52a5: enables, IEA; IBA; ISA PMID:14611657
- Or52a5b: enables, IEA; IBA; ISA PMID:14611657
- Or52ab2: enables, IEA; IBA; ISA PMID:14611657
- Or52ab4: enables, IEA; IBA; ISA PMID:14611657
- Or52ab7: enables, IEA; IBA; ISA PMID:14611657
- Or52ac1: enables, IEA; IBA; ISA PMID:14611657
- Or52ad1: enables, IEA; IBA; ISA PMID:14611657
- Or52ae7: enables, IEA; IBA; ISA PMID:14611657
- Or52ae9: enables, IEA; ISA PMID:14611657
- Or52b1: enables, IEA; IBA; ISA PMID:14611657
- Or52b2: enables, IEA; IBA; ISA PMID:14611657

GO term: olfactory receptor activity
Combining with an odorant and transmitting the signal from one side of the membrane to the other to initiate a change in cell activity in response to detection of smell.
Identifier: GO:0004984
Synonyms: odorant receptor activity
Parent terms: is a transmembrane signaling receptor activity
Child terms with annotated genes: G protein-coupled olfactory receptor activity (17)
